Organism: Homo sapiens
Source: Harmonizome dataset Pathway Commons Protein-Protein Interactions
Set type: interacting protein
Association: protein-protein associations from low-throughput or high-throughput protein-protein interaction data
Measurement: association by data aggregation

Genes (8):
FHL1, ONECUT1, RUNX2, TNFRSF1B, TRAF1, TRAF2, UBC, WWP1

Gene set: HIVEP3
human immunodeficiency virus type I enhancer binding protein 3. This gene encodes a member of the human immunodeficiency virus type 1 enhancer-binding protein family. Members of this protein family contain multiple zinc finger and acid-rich (ZAS) domains and serine-threonine rich regions. This protein acts as a transcription factor and is able to regulate nuclear factor kappaB-mediated transcription by binding the kappaB motif in target genes. This protein also binds the recombination signal sequence that flanks the V, D, and J regions of immunoglobulin and T-cell receptors. Alternate splicing results in both coding and non-coding transcript variants. [provided by RefSeq, Sep 2011] (NCBI Entrez Gene Database, 59269)
Link: http://www.ncbi.nlm.nih.gov/gene/59269
